Organism: Homo sapiens
Source: Probes & Drugs

Targets (5):
- AMPC: biochemical pActivity 5.55
- FFP: biochemical pActivity 4.6
- KMT2A (lysine methyltransferase 2A): biochemical pActivity 4.45
- MEN1 (menin 1): biochemical pActivity 4.45
- RORC (RAR related orphan receptor C): biochemical pActivity 4.9

Compound: PD232864
